# ATP-dependent DNA damage sensor activity

Organism: Sus scrofa
Source: Gene Ontology annotations
Aspect: molecular function
Evidence codes: IBA biological aspect of ancestor; IEA electronic annotation

A molecule that recognises toxic DNA structures, and initiates a signaling response, driven by ATP hydrolysis.

Genes annotated directly (2):
- MSH2 (mutS homolog 2): contributes to, IBA; IEA | enables, IEA
- MSH6 (mutS homolog 6): contributes to, IBA; IEA | enables, IEA

Genes annotated directly: enables, IEA (14):
MSH3, PMS1, XRCC3, MLH3, DMC1, XRCC2, RFFL, RAD51B, MSH4, PMS2, RAD51C, RAD51, MLH1, MSH5

Identifier: GO:0140664
Synonyms: ATP-dependent DNA damage sensing activity
Parent terms: is a ATP-dependent activity, acting on DNA; is a DNA damage sensor activity
